nuclear receptor binding
Homo sapiens, Harmonizome dataset GO Molecular Function Annotations 2025

Link: http://amigo.geneontology.org/amigo/term/GO:0016922
Set type: molecular function
Association: gene-molecular function associations from curated gene annotations
Measurement: association by literature curation

Genes (117):
DAXX, NCOR1, NR4A1, BAZ2A, MED12, KDM1A, PARK7, RERG, MYOD1, MED25, STRN, KDM4C, NCOA2, WIPI1, NCOA7, CCDC62, ARID1A, HMGN3, KDM3A, TRIP12, NR1I2, TADA3, PPARGC1A, PRKCB, ACTN4,
RNF14, GTF2B, JUP, DDX5, FOXH1, HMGA1, CRY1, PROX1, OASL, PHB2, NCOA3, MED30, NSD1, SMARCE1, ASXL1, NR4A3, MED13, ZNHIT3, EP300, MED4, CALR, CNOT1, THRAP3, ASAH1, TCF21,
WBP2, SMAD3, CRX, ARID5A, GTF2H1, PPARGC1B, ISL1, TAF11, LCOR, NKX3-1, MBD4, MED16, RXRA, XBP1, SRARP, PPID, MED14, TMF1, TACC2, STAT5B, TRERF1, CTNNB1, ZNF366, HIF1A, NRIP1,
RNF6, SMARCD3, TGFB1I1, TAF10, LATS1, DCAF1, TRIP6, NR4A2, SIRT1, FOXP1, MED17, MED24, YWHAH, TAF1, BUD31, LEF1, BCAS3, JMJD1C, NR1H4, SNW1, NCOA6, TACC1, ESR1, DDX54, PKN1,
ZBTB7A, TCF7L2, DCAF13, PRMT2, KDM5D, TAF7, PAGR1, PRAME, DNAAF4, TRIP4, SMARCA4, TRIM68, MMS19, NCOA1, PADI2, NR0B1, BRD8
